Pathway: Protein repair
Species: Rattus norvegicus
Database: Reactome, Enrichment Map gene sets
Identifier: 10186559
Note: members projected from human orthologs

Genes (6):
- Msra (methionine sulfoxide reductase A)
- Msrb1 (methionine sulfoxide reductase B1)
- Msrb2 (methionine sulfoxide reductase B2)
- Msrb3 (methionine sulfoxide reductase B3)
- Pcmt1 (protein-L-isoaspartate (D-aspartate) O-methyltransferase 1)
- Txn1 (thioredoxin 1)
